Organism: Mus musculus
Source: miEAA, GO Annotations indirect mature

microRNAs (4):
mmu-miR-125b-5p mmu-miR-329-3p mmu-miR-362-3p mmu-miR-466i-3p

microRNA set: vacuolar transport (GO:0007034)
